Organism: Rattus norvegicus
Source: miEAA, GO Annotations indirect mature

microRNAs (2):
rno-miR-290, rno-miR-499-5p

microRNA set: locomotion involved in locomotory behavior (GO:0031987)
